Compounds and their targets, Probes & Drugs
Organism: Homo sapiens

PD089470: DRD2 (biochemical pActivity 8.07); SLC6A4 (biochemical pActivity 7.03)
LB-102: DRD2 (biochemical pActivity 8.09; cellular pActivity 8.05)
PD181743: DRD2 (biochemical pActivity 8.12; cellular pActivity 7.28); DRD3 (cellular pActivity 7.45); DRD4 (cellular pActivity 7.83)
NAXAGOLIDE: DRD2 (biochemical pActivity 8.21; cellular pActivity 7.75); DRD3 (biochemical pActivity 9.7; cellular pActivity 9.0)
PD241542: DRD2 (biochemical pActivity 8.28)
ANISOPIROL: DRD2 (biochemical pActivity 8.48); HTR1A (biochemical pActivity 8.6)
IODOPRIDE: DRD2 (biochemical pActivity 8.52)
N 0734 hydrochloride: DRD2 (biochemical pActivity 8.64; cellular pActivity 8.74); DRD4 (cellular pActivity 7.14); DRD3 (cellular pActivity 8.74)
PD241649: DRD2 (biochemical pActivity 8.7); SLC6A12 (cellular pActivity 4.04)
TROPAPRIDE: DRD2 (biochemical pActivity 8.77)
IODOSULPIRIDE: DRD2 (biochemical pActivity 8.82)
PD180526: DRD2 (biochemical pActivity 8.95); DRD1 (biochemical pActivity 7.79)
SDZ-208912: DRD2 (biochemical pActivity 9.05); DRD4 (biochemical pActivity 8.46)
PD133204: DRD2 (biochemical pActivity 9.08)
SEPERIDOL: DRD2 (biochemical pActivity 9.3); HTR2A (biochemical pActivity 8.35); DRD1 (biochemical pActivity 6.44)
F-15063: DRD2 (biochemical pActivity 9.38); HTR1A (biochemical pActivity 8.24; cellular pActivity 8.0)
BRL-26175: DRD2 (biochemical pActivity 9.6)
PD070730: DRD2 (biochemical pActivity 9.89; cellular pActivity 7.2)
R(-)NPA: DRD2 (biochemical pActivity 9.92); DRD3 (biochemical pActivity 9.68)
PD241156: DRD2 (cellular pActivity 4.67)
PD184172: DRD2 (cellular pActivity 4.77)
PD241486: DRD2 (cellular pActivity 5.14); DRD3 (cellular pActivity 5.2); DRD4 (cellular pActivity 6.88)
PD218311: DRD2 (cellular pActivity 5.14); DRD3 (cellular pActivity 6.06)
PD133368: DRD2 (cellular pActivity 5.28)
PD045788: DRD2 (cellular pActivity 5.49); DRD3 (cellular pActivity 5.51)
PD090958: DRD2 (cellular pActivity 5.54); DRD3 (cellular pActivity 6.55); DRD4 (cellular pActivity 7.0)
PD133376: DRD2 (cellular pActivity 5.65)
(-)-GSK598809: DRD2 (cellular pActivity 5.68); DRD4 (cellular pActivity 4.45); DRD3 (cellular pActivity 8.5)
PD133356: DRD2 (cellular pActivity 5.73)
D-189: DRD2 (cellular pActivity 5.74); DRD3 (cellular pActivity 7.33)
ST 198: DRD2 (cellular pActivity 5.9); DRD3 (cellular pActivity 8.06)
PD133362: DRD2 (cellular pActivity 5.94)
(S)-(-)-7-Hydroxy-DPAT hydrochloride: DRD2 (cellular pActivity 5.94); DRD3 (cellular pActivity 7.24)
PD133360: DRD2 (cellular pActivity 5.97)
PD089289: DRD2 (cellular pActivity 6.02)
PD089287: DRD2 (cellular pActivity 6.04)
PD133366: DRD2 (cellular pActivity 6.04)
Br-BTHIQ: DRD2 (cellular pActivity 6.04); DRD3 (cellular pActivity 6.71)
D-193: DRD2 (cellular pActivity 6.04); DRD3 (cellular pActivity 6.81)
PD089283: DRD2 (cellular pActivity 6.05)
